Disease: infantile liver failure syndrome
Species: Saccharomyces cerevisiae S288C
Database: Alliance of Genome Resources disease annotations
Description: A syndrome that is characterized by acute liver failure, that occurs in the first year of life, which manifests with failure to thrive, hypotonia, moderate global developmental delay, seizures, abnormal liver function tests, microcytic anemia and elevated serum lactate.
Identifier: DOID:0080716
Parent terms: is a syndrome; is a Acute Liver Failure
Child terms with annotated genes: infantile liver failure syndrome 1 (1)
Evidence codes: IEA electronic annotation

Associated genes (2):
- TIP20 (Tip20p): implicated via orthology, IEA based on RINT1 (Hsa)
- SLM3 (tRNA-5-taurinomethyluridine 2-sulfurtransferase): implicated via orthology, IEA based on TRMU (Hsa)

Further genes annotated to more specific terms (1):
CDC60
